Disease: common variable immunodeficiency 13
Species: Mus musculus
Database: Alliance of Genome Resources disease annotations
Description: A common variable immunodeficiency that is characterized by recurrent bacterial infections, mainly affecting the respiratory tract, and associated with hypogammaglobulinemia and decreased numbers of B cells and that has material basis in heterozygous mutation in the IKZF1 gene on chromosome 7p12.
Identifier: DOID:0081155
Synonyms: CVID13; IKZF1-RELATED CONDITION; IKZF1-RELATED DISORDERS; PANCYTOPENIA DUE TO IKZF1 MUTATIONS
Parent terms: is a autosomal dominant disease; is a common variable immunodeficiency
Evidence codes: IEA electronic annotation

Associated genes (1):
- Ikzf1 (IKAROS family zinc finger 1): implicated via orthology, IEA based on IKZF1 (Hsa)
